Organism: Homo sapiens
Source: Harmonizome dataset DISEASES Text-mining Gene-Disease Association Evidence Scores 2025
Set type: disease
Association: gene-disease associations from automated text-mining of biomedical literature
Measurement: association by text-mining

Genes (439):
MMP8 IL1B IL6 TNF CXCL8 TNFSF11 IL1A LTF CRP IL10 IL17A TRIM25 CD4 IFNG HTN3 ELANE TNFRSF11B MMP9 TLR4 TLR2 STATH IL4 CAMP DEFB4A HTN1
MMP1 TIMP1 ALB LPO TGFB1 CD8A MPO IL18 IL2 CSF3 INS DEFB103A CCL2 AMY1B DEFB1 CCL3 CST4 MMP3 FN1 PTGS2 BGLAP CTSG MMP13 ITGB2 CSF2
ICAM1 JPH2 PRTN3 HAX1 MMP2 NFKB1 CTSC PLG ACE2 IL13 A2M CCL5 GLT6D1 MYD88 DSG3 DSG1 PXDN PXDNL FERMT1 IL5 SLPI MUC7 ACP5 AMY2B CXCL10
BMP2 AMY2A NLRP3 CTSK RUNX2 COL17A1 CASP1 AMBN HSPD1 CCL20 C3 SPP1 SERPINA1 SELE IL22 CD1B CD1C CTSS FOXP3 DEFA1B ACE CD1A DST DEFA3 AZU1
CCL4 PTH IFNA1 ENAM C5AR1 CD1E LEP IL1RN IL11 IL33 STAT3 SLC37A4 CD1D GUSB ITGAM GAPDH DMBT1 FGF2 CST1 FGF7 VCAM1 LYZL1 CXCL1 IL7 PGLYRP1
DEFB4B CTSB NOD2 ERVW-1 AKT1 CSF1 TLR9 GPX3 IL17F G6PC3 IFNW1 GPT GPX2 FAM25A GPX5 CD19 RETN TREM1 GPX6 CASP3 GPX8 GPX7 RETNLB AIM2 NAMPT
PTPRC ATP12A ATP4A HP PAF1 TAC1 SACK1H KNG1 POSTN TP53 EGF TLR1 MUC5B CCR5 JAGN1 CST3 ELN ACTB CEMP1 ERV3-1 SERPINB2 ADIPOQ ITGAL CA6 ERVFRD-1
NFKBIA TIMP2 NFATC1 MMP20 BCL2 APOE ENO1 CMA1 KLK4 CDH1 NOD1 LCP1 HMOX1 TRAF6 FCGR3B PADI4 TNFRSF11A MORN2 CD68 CXCL2 FOS LBP ODAM TNFSF13B MMP7
CXCL5 SOST CD34 CXCR4 PRB2 IL9 A2ML1 TMPRSS2 SLC38A5 LYZ DSPP IBSP JUN BPIFA2 TLR5 S100A9 CD83 SERPINE1 ANXA1 CTNNB1 SELP FGF20 HBD IFNB1 MMP12
AMTN FGF4 LCN2 FGF22 FGF6 FGF16 SERPINB1 FGF17 PIK3CD FGF3 FGF10 HLA-DRB1 MMP25 PTGS1 FGF18 FGF5 CD207 TLR3 PIK3CG S100A8 FGF8 PIK3CB FGF9 VPS45 SIGLEC5
NELFCD DMP1 MTOR PIK3CA THNSL2 AMELX LGALS3 GPR32 CXCR2 TBX21 DEFA1 S100A12 CTRB2 FCGR3A S100A7 CSF3R ADM CTRB1 SPARC TMEM37 TJP1 SDC1 PPARG CD80 SMARCA2
SP7 JSRP1 IL15 CD40LG CXCL12 PECAM1 CD63 CD44 STAT1 KLK11 SELL PI3 NLRP2 F3 CD86 CSTB CYCS SMR3B MMP14 CCL11 TLR6 LTA ALPL FURIN OCLN
TLR7 BAX CCR6 CCRL2 MAPK3 DCD IFNA17 POMC IGF1 IL1R1 MIF MRC1 IL23A IL17RA LAMA3 VTN LOX OSM IRAK4 CD40 ITGAX CTRL RARRES2 IL16 ITIH4
VAMP3 IL37 PIGR CD209 SOCS3 CTLA4 IFNA14 ZNF718 SERPINF2 IFNA13 IFNA2 AGBL2 ENG ARPC5 IFNA16 IFNA7 IFNA10 IFNA21 IFNA8 SPRR1A IFNA6 IFNA5 PTX3 TNFRSF1A IFNA4
CEACAM8 CD9 IRAK1 CYBB CRCT1 BMP7 PFN1 CCR7 SIRT1 IL3 ITGB6 NFE2L2 PTGES HIF1A FPR2 F2 CD38 CXCL13 CD28 TXN CD163 KRT13 CMKLR1 NLRP6 MBL2
PRB1 DEFB113 EPO IL36G PADI2 BSG CXCL3 PLAT DPP4 AGT NCAM1 CD27 CASP8 C1S ODAPH CD2 HSPA4 VWF NGF SOCS1 SBDS GFI1 MMP10 AGER CST2
B2M RRAGB NLRP1 HMGB1 CXCL9 EDIL3 FERMT3 PDZK1IP1 CD274 CA9 CLEC7A FGF23 DEFB103B CCK C4BPA REN DUOX1 CSTA XDH IL34 SRC DSC1 KRTAP5-7 ALPP JCHAIN
IDO1 TRIM21 GZMB APP FAM20A PRR4 BCKDHA B3GAT1 ESR1 CDH5 HAMP ITGB1 TIRAP HPX

Set: Gingivitis
